Organism: Mus musculus
Source: miEAA, GO Annotations indirect mature

microRNAs (12):
- mmu-miR-329-3p
- mmu-miR-1927
- mmu-miR-500-3p
- mmu-miR-677-5p
- mmu-miR-466o-3p
- mmu-miR-377-3p
- mmu-miR-1930-5p
- mmu-miR-466i-3p
- mmu-miR-362-3p
- mmu-miR-501-3p
- mmu-miR-466m-3p
- mmu-miR-466f-3p

microRNA set: response to methylglyoxal (GO:0051595)
